Organism: Mus musculus
Source: miEAA, miRPathDB GO Molecular function mature

microRNAs (1):
mmu-miR-2861

microRNA set: protein kinase binding
